Organism: Danio rerio
Source: FishEnrichr library Phenotype GeneRIF Predicted zscore
Set type: genes predicted for the term from their co-expression with genes already linked to it

Genes (88):
ackr3b, adgra2, ajuba, amotl2a, angptl2b, aqp3a, boc, cav1, cavin1b, ccdc80, cd2ap, cdh2, cdon, cemip2, cfl1l, cldnb, cnn2, col12a1b, col18a1a, col1a1b, creb3l2, dlx2a, dlx3b, dusp6, ednraa,
egfra, egr2b, enpp2, ephb4b, erbb2, erbb3a, erbb3b, fgfr2, fosl2, foxc1b, frem1b, furina, gli2a, gna12a, grhl1, hapln1a, hey1, ism1, itga6b, itgav, itgb3a, jdp2b, jupa, kdm6ba, klf6a,
kremen1, lama5, lamb1a, loxl3b, lrp5, ltbp3, lum, mmp14a, mmp14b, mmp2, myo1ea, net1, notch2, notch3, nrarpa, pard6gb, piezo1, pkp2, plod1a, rgs4, serpine1, slc20a1b, slit3, sox10, sox9a,
sparc, spry4, tfap2c, tgfb1a, tgfb3, tnr, tp63, twist3, vclb, wls, wnt9a, yap1, zeb2a

Set: pancreas morphogenesis
